gga-miR-6639-5p
Gallus gallus, miRDB v6.0

Method: targets predicted by MirTarget, scored from 50 to 100; a score above 80 is most likely real

Predicted targets, score 80 to 90 (226):
ABCG1, ABR, ADAMTSL1, ADGRG6, AKAP11, ARHGAP22, ARHGAP5, ARHGAP6, ARHGEF18, ATG14, ATP2A2, ATPSCKMT, BCAT1, BCL9L, BCLAF3, BEND4, BMPR1A, BNC2, BNIP3, BRF1, BRWD3, C12orf75, C1GALT1, C2CD2, C8orf34,
C8orf59, CACNA1C, CADPS2, CAPS2, CBX3, CCDC112, CDC7, CELF4, CEP44, CERS4, CHD7, CHN2, CLASP2, CLCN3, CMAS, CMPK1, COL19A1, COPB1, COX20, CREG2, CRIPT, CYBC1, DCAF7, DEK, DHRS3,
DIXDC1, DNAJB4, DNAJC11, DNAJC6, DNM3, DPP10, EFCAB11, EHMT1, EIF1AX, EIF2S2, EMILIN2, EML5, EPHX1, ETV1, FAM199X, FAM60A, FAM76A, FBXW11, FGD4, FLRT2, FOXK1, FOXN3, FRK, GCG, GCNT4,
GLCCI1, GLCE, GOSR1, GPR6, GSKIP, GYG1, HDGFRP3, HDHD5L, HECA, HGSNAT, HMG20A, HPS4, HS3ST1, ICE1, IGF2BP2, IKZF2, IMPAD1, INPP4B, INVS, KCNG4, KCNN1, KIAA1143, KLHL1, KLHL11, LANCL2,
LIN54, LIN9, LOC107055127, LOC429785, LPIN1, LRATD1, LRRC75A, MAP4K5, MATCAP2, MBNL2, MEGF9, MFSD4B, MIGA2, MOXD1, MTX3, MUC27, MYCT1, MYEF2, NAF1, NALCN, NAPG, NDUFAF4, NFAT5, NHSL1, NR6A1,
NTN4, OSGIN2, PAFAH1B2, PAK3, PANK3, PAPOLB, PBX3, PCBP2, PELI2, PENK, PHF20, PIK3R3, PIM3, PIP5K1A, PLCXD3, PLEKHA8, PLPP1, PLXNA2, PPM1E, PPM1L, PTPN3, RAB14, RAC1, RAD54L2, RBM15B,
RBM18, RC3H1, RFX4, RNMT, ROBO2, RPS6KA6, RUFY1, RXYLT1, SALL3, SCD, SCN9A, SEL1L, SEMA5A, SENP7, SEPHS1, SF3A1, SGMS1, SGPL1, SLC18B1, SLC22A16, SLC25A36, SLC34A2, SLC43A2, SLC44A5, SLC6A15,
SMURF1, SMYD3, SNX29, SPAG6, SPATA22, SPIRE1L, SPOCK3, SRD5A1, SSH2, STEAP2, STK26, STK4, SYNE3, SYT15, TANC2, TARDBP, TDRD9, TFB1M, TFPI2, TGFBRAP1, TIPRL, TLL1, TM7SF3, TMCC1, TMCC3,
TMEM163, TMEM27, TMSB4B, TNIK, TP53INP1, TRHDE, TTPAL, TXNRD1, UBL3, UHRF1BP1, URB1, VAPB, VPS29, WDR33, WEE1, XKR6, XRN1, YWHAG, ZCCHC10, ZDHHC6, ZMYND8, ZNF451, ZNF608, ZNF800, ZNF827,
ZSWIM6

Predicted targets, score 90 to 100 (112):
- ABCC9 (ATP binding cassette subfamily C member 9)
- AFTPH (aftiphilin)
- APBA1 (amyloid beta precursor protein binding family A member 1)
- ARFGEF1 (ADP ribosylation factor guanine nucleotide exchange factor 1)
- ARHGAP15 (Rho GTPase activating protein 15)
- ARHGEF3 (Rho guanine nucleotide exchange factor 3)
- ATRN (attractin)
- ATRX (ATRX, chromatin remodeler)
- AUH (AU RNA binding methylglutaconyl-CoA hydratase)
- CCDC186 (coiled-coil domain containing 186)
- CERKL (ceramide kinase like)
- CLINT1 (clathrin interactor 1)
- CLOCK (clock circadian regulator)
- CLVS2 (clavesin 2)
- COQ8A (coenzyme Q8A)
- CUX2 (cut like homeobox 2)
- CWC27 (CWC27 spliceosome associated protein homolog)
- DENR (density regulated re-initiation and release factor)
- DNAAF10 (dynein axonemal assembly factor 10)
- DNM1 (dynamin 1)
- EDC3 (enhancer of mRNA decapping 3)
- EEA1 (early endosome antigen 1)
- EIF4E (eukaryotic translation initiation factor 4E)
- EIF4H (eukaryotic translation initiation factor 4H)
- ELAVL4 (ELAV like RNA binding protein 4)
- ENPP3 (ectonucleotide pyrophosphatase/phosphodiesterase 3)
- ETNK1 (ethanolamine kinase 1)
- FASN (fatty acid synthase)
- FIP1L1 (factor interacting with PAPOLA and CPSF1)
- FNDC3B (fibronectin type III domain containing 3B)
- FRRS1L (ferric chelate reductase 1 like)
- GAS7 (growth arrest specific 7)
- GHR (growth hormone receptor)
- HDX (highly divergent homeobox)
- HTR3AL (5-hydroxytryptamine receptor 3A like)
- IGSF5 (immunoglobulin superfamily member 5)
- INTS6 (integrator complex subunit 6)
- JAG1 (jagged canonical Notch ligand 1)
- JAZF1 (JAZF zinc finger 1)
- JOSD1 (Josephin domain containing 1)
- KCTD8 (potassium channel tetramerization domain containing 8)
- KDM6A (lysine demethylase 6A)
- KIAA1217 (KIAA1217)
- KMT2C (lysine methyltransferase 2C)
- KPNA5 (karyopherin subunit alpha 5)
- LAMP1 (lysosomal associated membrane protein 1)
- LDB3 (LIM domain binding 3)
- LEPROTL1 (leptin receptor overlapping transcript like 1)
- LIN7A (lin-7 homolog A, crumbs cell polarity complex component)
- LUC7L3 (LUC7 like 3 pre-mRNA splicing factor)
- MAPK10 (mitogen-activated protein kinase 10)
- MAPK8IP3 (mitogen-activated protein kinase 8 interacting protein 3)
- MAPRE1 (microtubule associated protein RP/EB family member 1)
- MESDC1 (mesoderm development candidate 1)
- MFAP5 (microfibrillar associated protein 5)
- MIB1 (mindbomb E3 ubiquitin protein ligase 1)
- MKI67 (marker of proliferation Ki-67)
- MLLT10 (myeloid/lymphoid or mixed-lineage leukemia; translocated to, 10)
- MOB3C (MOB kinase activator 3C)
- NEO1 (neogenin 1)
- NMNAT1 (nicotinamide nucleotide adenylyltransferase 1)
- NUFIP2 (NUFIP2, FMR1 interacting protein 2)
- PCNX1 (pecanex 1)
- PFKFB3 (6-phosphofructo-2-kinase/fructose-2,6-biphosphatase 3)
- PHF12 (PHD finger protein 12)
- PIK3CD (phosphatidylinositol-4,5-bisphosphate 3-kinase catalytic subunit delta)
- PLCH1 (phospholipase C eta 1)
- PLEKHG4 (pleckstrin homology and RhoGEF domain containing G4)
- PLXNA4 (plexin A4)
- PNN (pinin, desmosome associated protein)
- PPM1B (protein phosphatase, Mg2+/Mn2+ dependent 1B)
- PPP2R5C (protein phosphatase 2 regulatory subunit B'gamma)
- PPP3CA (protein phosphatase 3, catalytic subunit, alpha isozyme)
- PPP6R3 (protein phosphatase 6 regulatory subunit 3)
- PREX1 (phosphatidylinositol-3,4,5-trisphosphate dependent Rac exchange factor 1)
- PUS7 (pseudouridine synthase 7)
- RAB3C (RAB3C, member RAS oncogene family)
- RAB40B (RAB40B, member RAS oncogene family)
- RAB5C (RAB5C, member RAS oncogene family)
- RHOA (ras homolog family member A)
- RIC3 (RIC3 acetylcholine receptor chaperone)
- RIMS3 (regulating synaptic membrane exocytosis 3)
- RPRD2 (regulation of nuclear pre-mRNA domain containing 2)
- SATB1 (SATB homeobox 1)
- SAXO6 (stabilizer of axonemal microtubules 6)
- SCFD2 (sec1 family domain containing 2)
- SEH1L (SEH1 like nucleoporin)
- SH3BGRL (SH3 domain binding glutamate rich protein like)
- SHROOM3 (shroom family member 3)
- SLC16A6 (solute carrier family 16 member 6)
- SLC35F5 (solute carrier family 35 member F5)
- SLC36A4 (solute carrier family 36 member 4)
- SLC4A7 (solute carrier family 4 member 7)
- SLITRK6 (SLIT and NTRK like family member 6)
- SNX2 (sorting nexin 2)
- SOCS5 (suppressor of cytokine signaling 5)
- SPRED2 (sprouty related EVH1 domain containing 2)
- SRSF10 (serine/arginine-rich splicing factor 10)
- STON2 (stonin 2)
- STXBP1 (syntaxin binding protein 1)
- THADA (THADA, armadillo repeat containing)
- TPD52L1 (tumor protein D52-like 1)
- TRAK1 (trafficking kinesin protein 1)
- UAP1L1 (UDP-N-acetylglucosamine pyrophosphorylase 1 like 1)
- VMP1 (vacuole membrane protein 1)
- WDFY1 (WD repeat and FYVE domain containing 1)
- WWC3 (WWC family member 3)
- WWP1 (WW domain containing E3 ubiquitin protein ligase 1)
- XPA (XPA, DNA damage recognition and repair factor)
- ZFHX3 (zinc finger homeobox 3)
- ZFX (zinc finger protein X)
- ZNRF3 (zinc and ring finger 3)

Transcript models since retired from RefSeq, score 80 or more (294):
NM_001030605, XM_003642397, XM_004935124, XM_004936388, XM_004937722, XM_004937723, XM_004937725, XM_004937731, XM_004937987, XM_004938484, XM_004938485, XM_004938487, XM_004938491, XM_004938492, XM_004938794, XM_004938814, XM_004938815, XM_004939727, XM_004940304, XM_004940450, XM_004942131, XM_004942982, XM_004943933, XM_004945079, XM_004945080,
XM_004945639, XM_004946716, XM_004947062, XM_004947063, XM_004947064, XM_004947065, XM_004947066, XM_004947068, XM_004948647, XM_004949695, XM_015274382, XM_015274385, XM_015274392, XM_015274396, XM_015274401, XM_015274407, XM_015274411, XM_015274425, XM_015274431, XM_015274436, XM_015274440, XM_015274443, XM_015275131, XM_015275322, XM_015275474,
XM_015275551, XM_015275552, XM_015275556, XM_015275722, XM_015275834, XM_015275870, XM_015276090, XM_015276092, XM_015276104, XM_015276135, XM_015276136, XM_015276539, XM_015276873, XM_015277314, XM_015277315, XM_015277316, XM_015278087, XM_015278281, XM_015278513, XM_015278514, XM_015278515, XM_015278958, XM_015279053, XM_015279343, XM_015279350,
XM_015279361, XM_015279396, XM_015280203, XM_015280210, XM_015280258, XM_015280259, XM_015280261, XM_015280262, XM_015280263, XM_015280264, XM_015280325, XM_015281222, XM_015281223, XM_015281224, XM_015281226, XM_015281227, XM_015281228, XM_015281229, XM_015281230, XM_015281308, XM_015281398, XM_015281412, XM_015281729, XM_015281730, XM_015281731,
XM_015281732, XM_015281790, XM_015281968, XM_015282021, XM_015282028, XM_015282030, XM_015282033, XM_015282247, XM_015282265, XM_015282266, XM_015282267, XM_015282445, XM_015282814, XM_015282815, XM_015282841, XM_015282842, XM_015283106, XM_015283352, XM_015283577, XM_015284052, XM_015284057, XM_015284080, XM_015284571, XM_015284586, XM_015284730,
XM_015284806, XM_015284857, XM_015285396, XM_015285434, XM_015286008, XM_015286386, XM_015286387, XM_015286433, XM_015286434, XM_015286441, XM_015286464, XM_015286473, XM_015286485, XM_015286498, XM_015286507, XM_015286508, XM_015286510, XM_015286547, XM_015286558, XM_015286578, XM_015286581, XM_015286584, XM_015286598, XM_015286607, XM_015286633,
XM_015286643, XM_015286652, XM_015286657, XM_015286779, XM_015286784, XM_015286785, XM_015287389, XM_015287456, XM_015287475, XM_015287545, XM_015287740, XM_015287741, XM_015287742, XM_015287743, XM_015287746, XM_015287748, XM_015288034, XM_015288379, XM_015288380, XM_015288381, XM_015288382, XM_015288384, XM_015288398, XM_015288435, XM_015288436,
XM_015288438, XM_015288794, XM_015288799, XM_015288805, XM_015288813, XM_015288956, XM_015289381, XM_015289382, XM_015289383, XM_015289385, XM_015289386, XM_015289387, XM_015289410, XM_015289938, XM_015289957, XM_015290375, XM_015290532, XM_015290534, XM_015290535, XM_015290536, XM_015290537, XM_015290538, XM_015290539, XM_015290540, XM_015290541,
XM_015290911, XM_015290948, XM_015290950, XM_015290952, XM_015291362, XM_015291564, XM_015291572, XM_015291576, XM_015291577, XM_015291583, XM_015291593, XM_015291661, XM_015291716, XM_015291728, XM_015291816, XM_015291820, XM_015291974, XM_015292037, XM_015292209, XM_015292210, XM_015292212, XM_015292214, XM_015292274, XM_015292547, XM_015292584,
XM_015292585, XM_015292586, XM_015292588, XM_015292954, XM_015293126, XM_015293595, XM_015293747, XM_015295215, XM_015295220, XM_015295640, XM_015295641, XM_015295642, XM_015295643, XM_015295645, XM_015295646, XM_015295647, XM_015296029, XM_015296030, XM_015296103, XM_015296268, XM_015296272, XM_015296273, XM_015296276, XM_015296363, XM_015296519,
XM_015296701, XM_015296702, XM_015296703, XM_015296705, XM_015296708, XM_015296712, XM_015296714, XM_015296996, XM_015297109, XM_015297124, XM_015297676, XM_015297840, XM_015298224, XM_015298528, XM_015298532, XM_015298535, XM_015298548, XM_015298556, XM_015298560, XM_015298564, XM_015298573, XM_015298594, XM_015298603, XM_015298609, XM_015298613,
XM_015298618, XM_015298619, XM_015298628, XM_015298876, XM_015299020, XM_015299021, XM_015299022, XM_015299023, XM_015299167, XM_015299362, XM_015299379, XM_015299381, XM_015299973, XM_015302683, XM_415687, XM_416117, XM_416886, XM_419832, XM_421376
